# post-Golgi vesicle-mediated transport

Organism: Xenopus tropicalis
Source: Gene Ontology annotations
Aspect: biological process
Evidence codes: IBA biological aspect of ancestor

The directed movement of substances from the Golgi to other parts of the cell, including organelles and the plasma membrane, mediated by small transport vesicles.

Genes annotated directly: involved in, IBA (4):
- ndnfl1 (neuron-derived neurotrophic factor like 1)
- sorcs1 (sortilin-related VPS10 domain containing receptor 1)
- rabif (RAB interacting factor)
- sorl1 (sortilin-related receptor, L(DLR class) A repeats containing)

Further genes annotated to more specific terms (45):
ap1m2, dop1a, ap1g1, ap3s2, ap1g2, ap3m2, llgl1, sort1, cep19, exoc2, ap1ar, vps52, exoc8, sys1, golga7, exoc6, ap4m1, ap1m1, ap3s1, blzf1, arfgef2, stxbp5, cln3, rab34, stxbp5l,
rab14, exoc1, dop1b, ap2m1, gga1, vti1b, ap3d1, golph3l, gga3, exoc6b, llgl2, exoc4, ccdc93, phaf1, arfrp1, prepl, golph3, vti1a, exoc5, nsf

Identifier: GO:0006892
Synonyms: post-Golgi transport
Parent terms: is a Golgi vesicle transport
Child terms with annotated genes: Golgi to plasma membrane transport (26); Golgi to endosome transport (6); Golgi to vacuole transport (14)
